# GOBP_NEGATIVE_REGULATION_OF_INTERLEUKIN_1_PRODUCTION

Organism: Homo sapiens
Source: MSigDB 2026.2.Hs, GO biological process

negative regulation of interleukin-1 production

Members (55):
- MIR27B (microRNA 27b)
- IGF1 (insulin like growth factor 1)
- MIR488 (microRNA 488)
- IL1B (interleukin 1 beta)
- NR1H4 (nuclear receptor subfamily 1 group H member 4)
- GLTPD2 (glycolipid transfer protein domain containing 2)
- ZC3H12A (zinc finger CCCH-type containing 12A)
- ERRFI1 (ERBB receptor feedback inhibitor 1)
- NLRP12 (NLR family pyrin domain containing 12)
- MIR181A2 (microRNA 181a-2)
- PML (PML nuclear body scaffold)
- GIT1 (GIT ArfGAP 1)
- MIR101-1 (microRNA 101-1)
- CX3CR1 (C-X3-C motif chemokine receptor 1)
- NLRP7 (NLR family pyrin domain containing 7)
- SERPINB1 (serpin family B member 1)
- TREM2 (triggering receptor expressed on myeloid cells 2)
- MIR877 (microRNA 877)
- ELF4 (E74 like ETS transcription factor 4)
- IL10 (interleukin 10)
- NLRP3 (NLR family pyrin domain containing 3)
- MIR195 (microRNA 195)
- MIR132 (microRNA 132)
- LILRB4 (leukocyte immunoglobulin like receptor B4)
- CARD17P (caspase recruitment domain family member 17, pseudogene)
- GAS6 (growth arrest specific 6)
- MEFV (MEFV innate immunity regulator, pyrin)
- CARD16 (caspase recruitment domain family member 16)
- FFAR4 (free fatty acid receptor 4)
- MIR181C (microRNA 181c)
- IL1A (interleukin 1 alpha)
- MIR142 (microRNA 142)
- CARD18 (caspase recruitment domain family member 18)
- MIR98 (microRNA 98)
- GSTP1 (glutathione S-transferase pi 1)
- MIR766 (microRNA 766)
- APOA1 (apolipoprotein A1)
- CX3CL1 (C-X3-C motif chemokine ligand 1)
- ARRB2 (arrestin beta 2)
- FFAR1 (free fatty acid receptor 1)
- CARD8 (caspase recruitment domain family member 8)
- GHRL (ghrelin and obestatin prepropeptide)
- MIR708 (microRNA 708)
- IL1R2 (interleukin 1 receptor type 2)
- IL1RAP (interleukin 1 receptor accessory protein)
- RAD21 (RAD21 cohesin complex component)
- CD33 (CD33 molecule)
- PYDC2 (pyrin domain containing 2)
- GHSR (growth hormone secretagogue receptor)
- TNFAIP3 (TNF alpha induced protein 3)
- MIR204 (microRNA 204)
- MIR181D (microRNA 181d)
- MIR920 (microRNA 920)
- CEACAM1 (CEA cell adhesion molecule 1)
- CPTP (ceramide-1-phosphate transfer protein)

Exact source: GO:0032692
